# Skin-Hair-Eye Pigmentation, Variation In, 9

Organism: Homo sapiens
Source: Enrichr library PhenGenI Association 2021
Set type: genes mapped to variants associated with a trait
Resource: https://www.ncbi.nlm.nih.gov/gap/phegeni

Genes (10):
AKAP8P1 FHL2 JKAMPP1 KITLG LURAP1L LURAP1L-AS1 MRPS6P4 NKAIN2 PTPRD TYRP1
